Organism: Mus musculus
Source: Rat Genome Database disease ontology annotations
Evidence codes: IEP expression pattern; IMP mutant phenotype; ISO sequence orthology

Genes annotated directly (6):
- Ccl20 (C-C motif chemokine ligand 20): ISO PMID:21715145
- Clu (clusterin): IEP PMID:11085517
- Fgf10 (fibroblast growth factor 10): IEP PMID:24582960
- Mir21a (microRNA 21a): ameliorates, IMP PMID:21646541
- Nrg1 (neuregulin 1): ISO PMID:31892232
- Tlr2 (toll-like receptor 2): ISO PMID:24617037

Further genes annotated to more specific terms (35):
Birc2, Birc3, Cd8a, Cib1, Ctla4, Cxcr4, Foxp3, Ifna16, Il10, Il12b, Il2, Il21, Il4, Il6, Il7, Itgal, Klrk1, Mapk8, Myd88, Ncr1, Pdcd1, Ptpn11, Ptpn6, Rhoh, Serpinf1,
Tgfb1, Tlr3, Tlr4, Tlr7, Tlr8, Tlr9, Tmc6, Tmc8, Tnf, Tnfrsf18

Disease: skin papilloma
A skin benign neoplasm that is composed of epithelial cells and a fibrous stalk.
Identifier: DOID:3178
Synonyms: cutaneous papilloma; papilloma of skin; verruca; verrucas; wart; warts
Parent terms: is a Human papillomavirus infectious disease; is a papilloma; is a Benign Skin Neoplasms, Epithelial; is a Viral Skin Diseases
Child terms with annotated genes: WHIM syndrome 1 (1); anogenital venereal wart (28); epidermodysplasia verruciformis (6); squamous cell papilloma of skin (2)
